Organism: Homo sapiens
Source: miEAA, NPInter mature

microRNAs (4):
hsa-miR-1248, hsa-miR-4287, hsa-miR-483-3p, hsa-miR-877-3p

microRNA set: RNFT2
